pic
Homo sapiens, Harmonizome dataset GeneRIF Biological Term Annotations

A nucleoprotein complex containing viral genetic material and associated viral and host proteins, which is capable of inserting a viral genome into a host genome. (Gene Ontology, GO_0019035)

Set type: biological term
Association: gene-biological term associations from literature-supported statements describing functions of genes
Measurement: association by literature curation

Genes (22):
IL10, GTF2F2, CBX5, SP1, DNAJB1, CD44, POLR1B, CX3CL1, NUP153, RANBP2, TPMT, PTPRC, TNFSF10, CD93, CHD1, SPN, SELPLG, GTF2F1, TNF, GTF2B, CSNK2A1, TNFRSF10B
